Organism: Homo sapiens
Source: Probes & Drugs

Targets (4):
- CTSS (cathepsin S): biochemical pActivity 6.56
- CTSB (cathepsin B): biochemical pActivity 5.61
- CTSK (cathepsin K): biochemical pActivity 9.3
- CTSL (cathepsin L): biochemical pActivity 5.55

Compound: PD080803
